# pseudopodium organization

Organism: Sus scrofa
Source: Gene Ontology annotations
Aspect: biological process
Evidence codes: IEA electronic annotation

A process that is carried out at the cellular level which results in the assembly, arrangement of constituent parts, or disassembly of a pseudopodium, a temporary protrusion or retractile process of a cell, associated with cellular movement.

Genes annotated directly (1):
- RAB25 (RAB25, member RAS oncogene family): involved in, IEA

Further genes annotated to more specific terms (1):
SRGAP2

Identifier: GO:0031268
Synonyms: pseudopodium organisation
Parent terms: is a plasma membrane bounded cell projection organization
Child terms with annotated genes: pseudopodium assembly (1)
